# Eye abnormalities

Organism: Homo sapiens
Source: miEAA, MNDR precursor

microRNAs (414):
hsa-let-7b, hsa-let-7c, hsa-let-7d, hsa-let-7e, hsa-let-7g, hsa-let-7i, hsa-mir-100, hsa-mir-106a, hsa-mir-106b, hsa-mir-107, hsa-mir-10a, hsa-mir-10b, hsa-mir-1179, hsa-mir-1180, hsa-mir-1181, hsa-mir-1183, hsa-mir-1202, hsa-mir-1207, hsa-mir-122, hsa-mir-1224, hsa-mir-1227, hsa-mir-1228, hsa-mir-1229, hsa-mir-1231, hsa-mir-1234,
hsa-mir-1236, hsa-mir-1245a, hsa-mir-1245b, hsa-mir-1246, hsa-mir-1247, hsa-mir-1249, hsa-mir-1256, hsa-mir-1258, hsa-mir-125a, hsa-mir-126, hsa-mir-1260a, hsa-mir-1266, hsa-mir-127, hsa-mir-1271, hsa-mir-1273c, hsa-mir-1275, hsa-mir-1286, hsa-mir-1287, hsa-mir-1290, hsa-mir-1293, hsa-mir-1296, hsa-mir-1297, hsa-mir-1299, hsa-mir-1301, hsa-mir-1303,
hsa-mir-1305, hsa-mir-130a, hsa-mir-130b, hsa-mir-132, hsa-mir-1322, hsa-mir-1323, hsa-mir-133b, hsa-mir-134, hsa-mir-135b, hsa-mir-136, hsa-mir-139, hsa-mir-140, hsa-mir-141, hsa-mir-142, hsa-mir-143, hsa-mir-144, hsa-mir-145, hsa-mir-1469, hsa-mir-146a, hsa-mir-146b, hsa-mir-1471, hsa-mir-147a, hsa-mir-147b, hsa-mir-148a, hsa-mir-148b,
hsa-mir-149, hsa-mir-150, hsa-mir-151a, hsa-mir-151b, hsa-mir-152, hsa-mir-154, hsa-mir-155, hsa-mir-15a, hsa-mir-15b, hsa-mir-16-1, hsa-mir-17, hsa-mir-181c, hsa-mir-181d, hsa-mir-182, hsa-mir-1827, hsa-mir-183, hsa-mir-184, hsa-mir-185, hsa-mir-186, hsa-mir-187, hsa-mir-188, hsa-mir-18a, hsa-mir-18b, hsa-mir-1909, hsa-mir-190a,
hsa-mir-190b, hsa-mir-191, hsa-mir-1915, hsa-mir-192, hsa-mir-193a, hsa-mir-193b, hsa-mir-195, hsa-mir-196b, hsa-mir-197, hsa-mir-198, hsa-mir-199b, hsa-mir-19a, hsa-mir-200a, hsa-mir-200b, hsa-mir-200c, hsa-mir-202, hsa-mir-204, hsa-mir-205, hsa-mir-208a, hsa-mir-208b, hsa-mir-20a, hsa-mir-20b, hsa-mir-21, hsa-mir-210, hsa-mir-211,
hsa-mir-2110, hsa-mir-212, hsa-mir-214, hsa-mir-215, hsa-mir-216a, hsa-mir-216b, hsa-mir-217, hsa-mir-22, hsa-mir-221, hsa-mir-222, hsa-mir-223, hsa-mir-224, hsa-mir-2355, hsa-mir-23a, hsa-mir-23b, hsa-mir-25, hsa-mir-26b, hsa-mir-27a, hsa-mir-27b, hsa-mir-28, hsa-mir-2861, hsa-mir-296, hsa-mir-297, hsa-mir-298, hsa-mir-299,
hsa-mir-29a, hsa-mir-29c, hsa-mir-300, hsa-mir-301a, hsa-mir-301b, hsa-mir-302a, hsa-mir-302b, hsa-mir-302c, hsa-mir-302d, hsa-mir-302e, hsa-mir-302f, hsa-mir-30a, hsa-mir-30b, hsa-mir-30d, hsa-mir-30e, hsa-mir-31, hsa-mir-3148, hsa-mir-3151, hsa-mir-3163, hsa-mir-3186, hsa-mir-3196, hsa-mir-32, hsa-mir-320a, hsa-mir-320e, hsa-mir-323a,
hsa-mir-323b, hsa-mir-324, hsa-mir-325, hsa-mir-326, hsa-mir-328, hsa-mir-330, hsa-mir-331, hsa-mir-335, hsa-mir-337, hsa-mir-338, hsa-mir-339, hsa-mir-33a, hsa-mir-33b, hsa-mir-340, hsa-mir-342, hsa-mir-345, hsa-mir-346, hsa-mir-34a, hsa-mir-34b, hsa-mir-34c, hsa-mir-361, hsa-mir-362, hsa-mir-363, hsa-mir-365a, hsa-mir-365b,
hsa-mir-367, hsa-mir-369, hsa-mir-370, hsa-mir-371a, hsa-mir-372, hsa-mir-373, hsa-mir-374a, hsa-mir-374b, hsa-mir-375, hsa-mir-376b, hsa-mir-376c, hsa-mir-377, hsa-mir-378a, hsa-mir-378b, hsa-mir-378c, hsa-mir-378e, hsa-mir-378f, hsa-mir-378g, hsa-mir-378h, hsa-mir-378i, hsa-mir-379, hsa-mir-381, hsa-mir-382, hsa-mir-383, hsa-mir-384,
hsa-mir-3940, hsa-mir-409, hsa-mir-410, hsa-mir-411, hsa-mir-421, hsa-mir-422a, hsa-mir-423, hsa-mir-424, hsa-mir-425, hsa-mir-4257, hsa-mir-429, hsa-mir-4306, hsa-mir-431, hsa-mir-432, hsa-mir-433, hsa-mir-448, hsa-mir-449a, hsa-mir-449b, hsa-mir-449c, hsa-mir-450b, hsa-mir-451a, hsa-mir-451b, hsa-mir-452, hsa-mir-454, hsa-mir-455,
hsa-mir-483, hsa-mir-484, hsa-mir-485, hsa-mir-487a, hsa-mir-487b, hsa-mir-488, hsa-mir-489, hsa-mir-490, hsa-mir-491, hsa-mir-492, hsa-mir-493, hsa-mir-494, hsa-mir-495, hsa-mir-497, hsa-mir-498, hsa-mir-499a, hsa-mir-499b, hsa-mir-500a, hsa-mir-500b, hsa-mir-501, hsa-mir-502, hsa-mir-503, hsa-mir-504, hsa-mir-505, hsa-mir-506,
hsa-mir-507, hsa-mir-508, hsa-mir-510, hsa-mir-511, hsa-mir-513b, hsa-mir-513c, hsa-mir-517a, hsa-mir-517c, hsa-mir-518b, hsa-mir-518c, hsa-mir-518e, hsa-mir-518f, hsa-mir-519b, hsa-mir-519c, hsa-mir-519d, hsa-mir-519e, hsa-mir-520a, hsa-mir-520b, hsa-mir-520c, hsa-mir-520d, hsa-mir-520e, hsa-mir-520f, hsa-mir-520g, hsa-mir-520h, hsa-mir-522,
hsa-mir-523, hsa-mir-524, hsa-mir-525, hsa-mir-526b, hsa-mir-527, hsa-mir-532, hsa-mir-539, hsa-mir-542, hsa-mir-544a, hsa-mir-544b, hsa-mir-545, hsa-mir-548b, hsa-mir-548c, hsa-mir-551a, hsa-mir-552, hsa-mir-557, hsa-mir-561, hsa-mir-564, hsa-mir-567, hsa-mir-569, hsa-mir-570, hsa-mir-571, hsa-mir-572, hsa-mir-574, hsa-mir-575,
hsa-mir-577, hsa-mir-582, hsa-mir-583, hsa-mir-584, hsa-mir-589, hsa-mir-590, hsa-mir-591, hsa-mir-592, hsa-mir-593, hsa-mir-595, hsa-mir-596, hsa-mir-598, hsa-mir-599, hsa-mir-600, hsa-mir-601, hsa-mir-602, hsa-mir-603, hsa-mir-605, hsa-mir-608, hsa-mir-610, hsa-mir-611, hsa-mir-612, hsa-mir-614, hsa-mir-615, hsa-mir-616,
hsa-mir-617, hsa-mir-619, hsa-mir-621, hsa-mir-622, hsa-mir-624, hsa-mir-625, hsa-mir-627, hsa-mir-628, hsa-mir-629, hsa-mir-630, hsa-mir-632, hsa-mir-633, hsa-mir-635, hsa-mir-636, hsa-mir-637, hsa-mir-638, hsa-mir-640, hsa-mir-641, hsa-mir-642a, hsa-mir-642b, hsa-mir-646, hsa-mir-647, hsa-mir-648, hsa-mir-650, hsa-mir-652,
hsa-mir-654, hsa-mir-655, hsa-mir-657, hsa-mir-658, hsa-mir-659, hsa-mir-660, hsa-mir-661, hsa-mir-662, hsa-mir-663a, hsa-mir-663b, hsa-mir-668, hsa-mir-671, hsa-mir-675, hsa-mir-708, hsa-mir-711, hsa-mir-718, hsa-mir-744, hsa-mir-758, hsa-mir-760, hsa-mir-765, hsa-mir-766, hsa-mir-767, hsa-mir-769, hsa-mir-873, hsa-mir-874,
hsa-mir-885, hsa-mir-922, hsa-mir-92b, hsa-mir-93, hsa-mir-933, hsa-mir-935, hsa-mir-938, hsa-mir-942, hsa-mir-944, hsa-mir-95, hsa-mir-96, hsa-mir-98, hsa-mir-99a, hsa-mir-99b
